GO term: gluconolactonase activity
Species: Danio rerio
Database: Gene Ontology annotations
Description: Catalysis of the reaction: D-glucono-1,5-lactone + H2O = D-gluconate.
Identifier: GO:0004341
Parent terms: is a carboxylic ester hydrolase activity
Aspect: molecular function
Evidence codes: IBA biological aspect of ancestor; IEA electronic annotation; ISS sequence or structural similarity

Genes annotated directly (1):
- rgn (regucalcin): enables, IEA; ISS; IBA
